Organism: Rattus norvegicus
Source: miEAA, MNDR precursor

microRNAs (2):
- rno-mir-30b
- rno-mir-30a

microRNA set: Hypertrophy left ventricular
